Organism: Homo sapiens
Source: miEAA, miRPathDB Reactome mature

microRNAs (6):
hsa-miR-1268a hsa-miR-1268b hsa-miR-212-3p hsa-miR-325 hsa-miR-585-3p hsa-miR-628-3p

microRNA set: Visual phototransduction
